# Cardiomyopathy, Familial Hypertrophic, 1 (disorder)

Organism: Homo sapiens
Source: DisGeNET, curated associations
Class: Disease or Syndrome

Associated genes (4):
- MYH7 (myosin heavy chain 7): score 0.70; CTD, GENOMICS_ENGLAND, UNIPROT; 58 papers
- CAV3 (caveolin 3): score 0.60; CTD, GENOMICS_ENGLAND, UNIPROT; 1 papers
- MYLK2 (myosin light chain kinase 2): score 0.60; CTD, GENOMICS_ENGLAND, UNIPROT; 2 papers
- MYH6 (myosin heavy chain 6): score 0.40; CTD; 0 papers

UMLS: C3495498
